microRNA set: peptide hormone receptor binding (GO:0051428)
Species: Homo sapiens
Database: miEAA, GO Annotations indirect mature

microRNAs (30):
- hsa-miR-221-5p
- hsa-miR-450b-5p
- hsa-miR-4695-3p
- hsa-miR-6083
- hsa-miR-4803
- hsa-miR-6868-5p
- hsa-miR-1305
- hsa-miR-6074
- hsa-miR-1277-5p
- hsa-miR-7856-5p
- hsa-miR-607
- hsa-miR-452-3p
- hsa-miR-208a-3p
- hsa-miR-3658
- hsa-miR-106a-3p
- hsa-miR-1976
- hsa-miR-8073
- hsa-miR-1284
- hsa-miR-33a-5p
- hsa-miR-1323
- hsa-miR-885-3p
- hsa-miR-335-5p
- hsa-miR-499a-5p
- hsa-miR-335-3p
- hsa-miR-8066
- hsa-miR-5011-5p
- hsa-miR-208b-3p
- hsa-miR-190a-3p
- hsa-miR-4778-3p
- hsa-miR-548o-3p
